autosomal recessive intellectual developmental disorder 58
Homo sapiens, Alliance of Genome Resources disease annotations

An autosomal recessive intellectual developmental disorder that has material basis in homozygous or compound heterozygous mutation in the ELP2 gene on chromosome 18q12.

Identifier: DOID:0081220
Synonyms: ELP2-RELATED CONDITION; ELP2-RELATED DISORDERS; INTELLECTUAL DISABILITY, AUTOSOMAL RECESSIVE 58; Mental Retardation, Autosomal Recessive 58; MRT58
Parent terms: is a autosomal recessive intellectual developmental disorder
Evidence codes: IAGP association of genotype and phenotype

Associated genes (1):
- ELP2 (elongator acetyltransferase complex subunit 2): implicated, IAGP
